Organism: Homo sapiens
Source: Enrichr library HuBMAP ASCTplusB augmented 2022
Set type: marker genes of a cell type
Resource: https://hubmapconsortium.github.io/ccf-asct-reporter/

Genes (100):
FHL1, AFAP1L1, ADGRF5, LIMCH1, FAM110B, CD34, MRPS9, SSPN, RHOQ, LRRC2, VWF, FOXN3, ENPP4, PGAP4, SNTA1, S1PR1, JAM2, FGF1, GJA3, PDHA1, FUNDC2, AMIGO1, USP13, FHOD3, TMEM38A,
RGS5, GIMAP6, RRAGD, COXFA4L2, RAPGEF5, CBX7, UQCRB, DUSP3, COQ10A, GOT2, CCDC85A, PLPP7, MEF2C, FLT1, EPM2A, COQ8A, RPL3L, KCNJ8, AKAP1, TSPAN12, PGM5, CTNNBIP1, SLC25A12, EIF4E3, NDRG4,
RAB6B, AK1, COQ9, ENO3, CAVIN4, SLC4A3, MXI1, LARGE1, SRPK3, GAS6, GOT1, CPT1B, PKIG, CAMK2A, JPH2, GSN, LDHD, SNAPC5, ATPAF1, MPC1, ADSS1, MAPKAPK3, MRPL35, PDZRN3, MASP1,
EDNRB, PAIP2B, GYG1, MFN2, PINK1, CRY2, GUCY1A2, GPD1L, SH3RF2, PFKM, SH3BGR, ITM2A, MLF1, RCAN2, CAVIN2, PLBD1, BZW2, AC013461.1, SLC25A4, PCSK6, ESAM, LHFPL6, LBH, ITGA7, EGFLAM

Set: pericyte - Heart
